Organism: Candida tropicalis MYA-3404
Source: Gene Ontology annotations
Aspect: molecular function
Evidence codes: IEA electronic annotation

Genes annotated directly (1):
- LEU1: enables, IEA

GO term: 3-isopropylmalate dehydratase activity
Catalysis of the reaction: (2R,3S)-3-isopropylmalate = (2S)-2-isopropylmalate.
Identifier: GO:0003861
Parent terms: is a hydro-lyase activity
